ANKFY1
Homo sapiens, miEAA, NPInter mature

microRNAs (60):
- hsa-miR-3681-3p
- hsa-miR-526b-3p
- hsa-miR-340-5p
- hsa-miR-508-3p
- hsa-miR-362-3p
- hsa-miR-450b-3p
- hsa-miR-361-3p
- hsa-miR-138-2-3p
- hsa-miR-20b-3p
- hsa-miR-128-3p
- hsa-miR-520f-3p
- hsa-miR-7-2-3p
- hsa-miR-4306
- hsa-miR-196a-3p
- hsa-miR-145-3p
- hsa-miR-483-3p
- hsa-miR-106a-3p
- hsa-miR-326
- hsa-miR-519b-3p
- hsa-miR-98-5p
- hsa-miR-579-3p
- hsa-miR-1321
- hsa-miR-5195-3p
- hsa-miR-520a-3p
- hsa-miR-548t-5p
- hsa-miR-4500
- hsa-miR-330-3p
- hsa-miR-187-3p
- hsa-miR-769-3p
- hsa-miR-549a-3p
- hsa-miR-15b-3p
- hsa-miR-155-3p
- hsa-miR-27a-3p
- hsa-miR-603
- hsa-miR-519c-3p
- hsa-miR-185-3p
- hsa-miR-374a-3p
- hsa-miR-519d-3p
- hsa-miR-1284
- hsa-miR-1197
- hsa-miR-20a-3p
- hsa-miR-93-3p
- hsa-miR-520c-3p
- hsa-miR-888-3p
- hsa-miR-27b-3p
- hsa-miR-106b-3p
- hsa-miR-203a-3p
- hsa-miR-1224-3p
- hsa-miR-329-3p
- hsa-miR-410-3p
- hsa-miR-520b-3p
- hsa-miR-622
- hsa-miR-4644
- hsa-miR-4458
- hsa-miR-519a-3p
- hsa-miR-17-3p
- hsa-miR-760
- hsa-miR-216a-3p
- hsa-miR-568
- hsa-miR-877-3p
